GO term: COPII vesicle coat assembly
Species: Xenopus tropicalis
Database: Gene Ontology annotations
Description: The addition of COPII proteins and adaptor proteins to ER membranes during the formation of transport vesicles, forming a vesicle coat.
Identifier: GO:0048208
Synonyms: COPII coating of ER-derived vesicle; COPII vesicle coat formation; COPII vesicle coating
Parent terms: is a vesicle coat assembly; is a protein-containing complex assembly; part of COPII-coated vesicle budding
Aspect: biological process
Evidence codes: IBA biological aspect of ancestor; IEA electronic annotation; ISS sequence or structural similarity

Genes annotated directly (2):
- cul3 (cullin 3): acts upstream of or within, ISS
- tfg (trafficking from ER to golgi regulator): acts upstream of or within, IEA

Genes annotated directly: involved in, IBA (4):
- sar1b (secretion associated, Ras related GTPase 1B)
- sar1a (secretion associated, Ras related GTPase 1A)
- pef1 (penta-EF-hand domain containing 1)
- preb (prolactin regulatory element binding)
